Organism: Danio rerio
Source: FishEnrichr library GO Biological Process 2018
Set type: genes annotated to a Gene Ontology biological process

Genes (10):
map1b, neurod4, wnt11, nkd1, notch1a, notch3, shha, sinup, smo, vangl2

Gene set: neural plate development (GO:0001840)
